Organism: Mus musculus
Source: MSigDB 2026.2.Mm, GO molecular function

Members (21):
- Akap9 (A kinase anchor protein 9)
- Lrrc52 (leucine rich repeat containing 52)
- Actn2 (actinin alpha 2)
- Ank3 (ankyrin 3, epithelial)
- Gnb1 (guanine nucleotide binding protein (G protein), beta 1)
- Stim1 (stromal interaction molecule 1)
- Gnao1 (guanine nucleotide binding protein, alpha O)
- Lrrc38 (leucine rich repeat containing 38)
- Cachd1 (cache domain containing 1)
- Fhl1 (four and a half LIM domains 1)
- Gng2 (guanine nucleotide binding protein (G protein), gamma 2)
- Ank2 (ankyrin 2, brain)
- Akt1 (Akt serine/threonine kinase 1)
- Abcc9 (ATP-binding cassette, sub-family C member 9)
- Nherf1 (NHERF family PDZ scaffold protein 1)
- Arfgap2 (ARF GTPase activating protein 2)
- Lrrc26 (leucine rich repeat containing 26)
- Sting1 (stimulator of interferon response cGAMP interactor 1)
- Lrrc55 (leucine rich repeat containing 55)
- Smdt1 (single-pass membrane protein with aspartate rich tail 1)
- Rangrf (RAN guanine nucleotide release factor)

Set: GOMF_CHANNEL_ACTIVATOR_ACTIVITY
channel activator activity
Exact source: GO:0099103
